Organism: Homo sapiens
Source: ChEA3 tissue library, other lower GI
Content: genes co-expressed with the factor in samples of this tissue

Co-expressed genes (300):
SLC4A3, LIMK1, OSR2, STRA6, CD248, MFGE8, P3H1, PCOLCE, NUMBL, HOXA11, TBL1X, TWIST2, GYPC, BASP1, LRRC8A, ISLR, HOXA10, NFATC4, AC002985.3, FOXL2, CMTM3, LDLRAD3, PHF23, VASN, LY6E,
EFEMP2, CPT1C, NR2F2, GPX8, SERPINH1, THY1, FAM216A, ZNF618, TULP3, TSPAN5, RTL5, AP2A1, SOX12, PTK7, COPZ2, CLTCL1, ECM1, OSBPL5, FOXRED2, FKBP10, EBF4, CROCCP1, NXN, MIMS2, HHIPL1,
DPYSL4, MAP7D3, OLFML3, FRS3, FRG1FP, NCKAP5L, IFFO1, PTH1R, MAP4K2, RP11-458F8.3, BMP1, ADRA2C, HOXD11, PHLDB1, MARVELD1, CPZ, RPL10P14, DBN1, PDE4A, ENG, RP11-346J10.3, CYCSP5, PDLIM4, PTMS, EEF1AKMT3,
EFHD1, SVBP, LHFPL4, CTC-518B2.8, ZCCHC24, RPL5P17, SLC44A2, FBLN7, HAND2, SPON2, EHD2, PRSS29P, RP11-350D23.4, CTD-2313J17.3, MRPS15P1, CD276, ACTL7B, FXYD5, EIF1P7, FSCN1, BTBD19, RP5-837O21.2, ZNF362, NLGN2, RP11-471G13.2,
ANKRD13B, FGF22, CNN2, PYDC1, RAB3IL1, RILPL1, CLIP3, PLOD1, SNX21, CACNB3, SMARCD3, LIX1L, GPSM1, TBX2, CNP, LL0XNC01-221F2.2, TSPAN9, SNRPGP2, MEIS3P1, NR2F1, RARG, AHDC1, SLC2A8, FGD1, TOR1A,
MXD4, TBC1D25, SV2A, CTSF, GNAQP1, CALHM2, EPHB6, SYDE1, DHX9P1, P3H4, PCBP4, LDOC1, IGFBP2, PDGFRB, KCNMB4, P4HA2, RAB34, GPC1, MED30, RNF113B, ATAD3C, ZNF177, RAMP1, ZBTB46, HSD11B1L,
MAGED4B, AC005262.4, TRIP6, BRF2, RP11-613M10.8, GNL1, CCNG1P1, FAXDC2, EIF4A2P3, DSTYK, SLC26A10P, SERPINF1, TGFB1, CNPY4, MNT, WNT2, NGF, ELFN1, ZYX, FBLN1, ZNF324B, EVA1B, CHPF2, TAFA5, CBLN3,
NT5C3B, ZNF696, PLPP1, UBQLN4, MXRA8, CDKN2C, THG1L, PLEKHH3, FBLN2, SHISA4, KIF7, WNT4, TMEM201, TLE4, HGH1, HOXD10, TMEM256-PLSCR3, KCTD17, RHBDF1, SULF2, GATA2, SNHG32, SNAPC2, P3H3, CEP164,
CNTNAP1, MARCKSL1, TAF6, SIX5, ADISSP, RP11-566K11.2, HIRIP3, DLGAP4, PIANP, ZNF428, LRRC42, LAMC3, BOK, PTPRU, FBXO44, GAREM2, CKAP4, NAB2, PKIG, CCDC97, RIN1, EBF1, YTHDF2P1, DNM1P46, CTSK,
FKBP7, NTNG2, TCEAL4, NCDN, TCF7L1, LAGE3, IFITM5, SARDH, RNF24, DPF1, NACAD, SF3A3, ABCB5, PALM, NALF1, APCDD1, GNB3, RTL8C, STMN3, LYNX1, RPL37AP1, RPL39P5, TMEM161A, LIMD2, DDX31,
C1QTNF1, APOBEC3C, MUM1, PRAF2, EMP3, NRSN2, GGT5, FOXL2NB, XRCC3, FAM43B, LMO4, PRRT1, RTN2, TEAD2, ZNF503, IER5L, F10, FAM162B, SSC5D, NOL6, MRAS, ARID5A, PCDHGA5, TUBG2, NSMF,
PLEKHF1, CPXM1, CTB-159G17.3, GRM2, IFITM2, TMEM198B, APEX1, FKBP1A, PPP1R14A, ZFYVE21, LINC02572, FLT3LG, CORO2B, FADS2, MASP1, PROB1, DGCR6, PHYHIP, MAPK12, RBP1, CD99, EVA1C, DLG4, AL589743.1, SOX4

Transcription factor: HOXD9 (homeobox D9)
